# Central neurocytoma

Organism: Homo sapiens
Source: Enrichr library Rare Diseases AutoRIF ARCHS4 Predictions
Set type: genes associated with a disease
Resource: https://amp.pharm.mssm.edu/geneshot/

Genes (200):
TEF, UBQLN1, SLC22A17, B3GAT1, HIPK2, ILF3, SCAF1, ZC3H7B, CHD4, HDLBP, PPP3R1, IPO13, PPFIA3, ARHGAP35, ABL1, LONP1, PODXL, UBR4, DNAJB2, CNP, ATXN7L3, HYOU1, INCENP, NOP9, CTB-50L17.10,
TJP2, BAG6, KIF1A, LMNB2, CIT, HNRNPU, RANGAP1, PRPF8, IGSF8, LSS, FAM168B, GPR37, NCS1, NFE2L1, BCAR1, RAD23B, ADGRB2, TPPP, SEPTIN8, ZNF358, MEGF8, SCAMP5, ARHGAP21, DAAM2, CADM4,
DLG4, PTPRS, AP3D1, STK25, NLGN2, CDC42BPB, DYNLL2, SCRN1, GNL1, SELENON, GNB1, PANK3, CALM3, KHSRP, ACAP3, PRRC2B, PCDHGC3, AP2B1, TNPO2, G3BP2, MYH10, MTURN, FADS2, OLFM2, FAM168A,
CTIF, LRIG1, HCFC1, MTSS2, RAPGEF5, MAP4K4, UBFD1, SREBF2, LRP4, ITM2C, PTMS, TTYH3, LGI3, HUWE1, BRSK1, FAM131B, MAPK8IP1, PKP4, RCOR2, HNRNPL, ATP2A2, IPO5, PDZD4, ACLY, EIF4G1,
NEO1, NDRG2, COBL, TBC1D16, ADGRL1, PRRC2A, YWHAG, CDK18, KIF1C, TMEM63B, LLGL1, CLIP2, GTF2I, GPT2, UNC13A, RCC2, THRA, GPRC5B, ATN1, FBXL19, HTT, CARM1, NCKAP1, AGAP1, ARHGEF11,
LARP1, FMNL2, MAP1A, NDST1, AHCYL1, SPTBN1, NACC1, KLC2, TRIM28, SMARCD1, ARHGEF25, TAOK2, GTF3C1, SORT1, MLEC, DAB2IP, HS6ST1, YWHAH, KIF3C, EPB41L2, LRPPRC, SLC39A14, ZBTB12, MAP4, MPRIP,
RTKN, HIRA, IPO7, SEPHS1, LMNB1, DAG1, APP, LSM14B, DCTN1, ARHGEF10L, ATRN, KCNJ10, MTOR, NOMO1, SPTAN1, DYNC1H1, RIMS3, PLEKHB1, GLUD1, DDB1, RP5-1187M17.10, CACNG7, USP22, KCNQ2, FSCN1,
USP5, PTPN11, PTPA, ALDH4A1, B4GALNT4, VAV2, ABCA2, ZFYVE9, GTF2IP4, SMG5, CKAP5, AARS1, FUBP3, SLC25A23, DBN1, GCN1, EEF2, SBF1, GDI1, CARNS1, PEX5, KIF1B, ASPNAT, PLCG1, CCAR2
